Compound: OPIOIDS
Species: Homo sapiens
Database: DGIdb

Targets (4):
- BCHE (butyrylcholinesterase): NCI
- ITGAL (integrin subunit alpha L): NCI
- ITGB2 (integrin subunit beta 2): NCI
- PRL (prolactin): NCI
